Organism: Homo sapiens
Source: ChEA3 tissue library, heart
Content: genes co-expressed with the factor in samples of this tissue

Co-expressed genes (300):
SLC3A2, SESN2, TCEA1, RAB39B, ETF1, ANKRD11, TRIB3, SARS1, DDIT3, KMT5A, TMBIM6, SLC7A5, XBP1, HSPA5, C8orf76, ERN1, PNO1, MTHFD2, XPOT, NKRF, SLC7A11, SPAG1, EIF5, YARS1, DERL2,
ZBTB2, NRBF2, MARS1, TSEN15, FAM167A, GOLPH3, IARS1, FYN, NIP7, POLR3C, SLC29A3, UNC50, RIOK1, MED30, PPP3R1, SLC30A1, ARHGEF2, NIPA2, C1orf52, CRY1, SLBP, PPP1R10, PIGC, USP14, CWC22,
YTHDF1, TULP3, BUD31, WDR53, PPIL4, USP7, PTP4A1, MIS12, ELAC1, PPP4R3A, ASB1, EIF2S1, AJUBA, JOSD1, TENT4B, RNF34, RNF4, TRIAP1, ATF4, CARS1, FAIM, MED10, SGTB, EXOSC6, GRB10,
APTX, KLHDC7B, GFPT1, PIP5K1A, TSN, AATF, LSM14A, CWC25, GTPBP4, ASNSD1, TDG, LTV1, ATMIN, BTF3L4, UBIAD1, ZNF473, DDX52, SDAD1, WDR43, MTMR2, SLC71A1, LAMP3, ZNHIT6, MEX3C, BAG5,
GTPBP2, SPIN3, LONRF1, MRM2, PSTK, RBM7, DCPH1, PRELID3B, BRAP, TLK2, DERA, DUSP12, WARS1, RNF114, PCK2, SLC7A1, CHIC2, KANSL2, GSKIP, POLR2D, CDK13, C2orf42, CCDC174, ADM2, LCA5L,
JADE3, LRRC8D, BFAR, DDX31, DDX27, FGF2, KATNA1, UTP25, TTC17, PRPF38B, POLE3, SHMT2, LARS1, ESYT1, CACYBP, ZSWIM6, HSPA9, AIRIM, TWNK, AIDA, DNAJA1, USP42, USP36, DDX55, URB2,
ARF6, RNF41, NIFK, AKAP10, PTPN14, RGMB, QSOX2, YME1L1, SMAD3, AQP11, CSRNP2, ANXA1, GPT2, SGPP1, RHEB, ZSCAN21, SLC1A5, PLCXD2, SLFN5, ZC3H15, AAGAB, LURAP1L, VPS4B, XPO6, AHCYL1,
PLAA, TARS1, EIF3J, ATF6, TRMT6, RPL26L1, LATS2, SNX5, BAZ1B, C1GALT1, DYNLL1, TGIF1, RMND1, PHAX, AGFG1, CYREN, FBXO28, FRMD6, ORMDL1, NSUN2, NSMAF, KCTD6, PDCD2, NARS1, CSGALNACT2,
SACM1L, C10orf88, ISG20L2, CREB3L2, PSMG2, GDF15, CDK5R1, ZFP69B, SLC31A1, ABL1, RASSF8, PPP2CB, NCBP2, DNAJC2, ZDHHC6, PRDX6, DDX20, AARS1, ZNF317, SLC38A2, E2F3, STX5, OXSR1, TMEM216, RAN,
GTF2H3, MAP1LC3B, ACP1, MRPL18, MED1, JDP2, IDH1, STAU1, RIMOC1, N4BP1, WDR45B, ZBTB49, ALG2, DUSP11, CCT5, STC2, YARS2, CRKL, FNBP1, DDX18, TOR1A, SGPL1, DESI2, HLCS, RNF216P1,
TBPL1, CCT2, FBXO33, EIF2B1, ENOPH1, AP4E1, NGF, RNF6, TRIM25, SH3RF1, UBE2Z, ETV5, TCP1, MED20, NUP58, RCOR1, ZBTB21, MED26, BRPF3, STRAP, HSP90B1, SPRING1, OSER1, TSR1, NOP2,
ZBED4, WDR20, TBP, BOD1, NKAPD1, ZBED8L, POLR3F, HYOU1, POGK, OGFOD1, GGPS1, ZC3H7A, SPATA2, UTP3, DCAF13, OLA1, CCT6A, NUP50, URI1, LSM12, ZBTB24, MAK16, KCMF1, BZW1, MICAL2

Transcription factor: CEBPG (CCAAT enhancer binding protein gamma)
